AT3G53310 binding targets
Arabidopsis thaliana, Plant Cistrome DAP-seq (O'Malley et al. 2016)

Family: ABI3VP1
Product: AP2/B3-like transcriptional factor family protein
GEO sample: GSM1925008
Assay: DAP-seq on native, methylated leaf genomic DNA
Peaks: 907
Target rule: peak summit from 1,000 bp upstream to 200 bp downstream of the gene start

Genes with a peak near their start (192):
AT1G23300, ECT9, AT5G36002, AT2G34123, JKD, AT3G42060, I-2, MIR404, AT1G51172, AT1G47660, AT3G41761, AT1G09490, AT5G37940, ORP2B, ALY4, WRKY3, AT3G62470, PFK2, AT2G34800, AT1G45163, AT5G22100, PDC3, TAF5, AT3G50250, SWEET6,
ATR, AT5G35603, AT5G60050, VSP2, AR781, AT4G02750, AT4G12917, PDF2.1, AT2G06166, AT1G58590, AT1G44050, AT3G43682, ty2, AT2G25370, AT4G19510, ARAD2, UMAMIT2, AT5G27950, AT5G32613, CAND1, AT1G56423, AT5G40040, AT3G41762, AT2G24780, UGT78D1,
AT2G01010, SPPL4, AT2G07687, AT1G74088, AT3G20820, AT4G14805, MIR405b, ATPUP13, AT5G28823, AT2G01422, AT3G28899, SERK4, AT5G25560, AT4G09587, AT1G50740, AT1G33860, AT4G07990, AT1G46696, AT1G06500, AT5G40320, AT4G09580, AL4, AT4G14810, AT1G42480, AT3G29580,
AT3G43583, ABH1, AT2G15420, RKF1, CF9, AT5G24206, AT2G14520, AT2G01020, NTF2B, AT5G15300, AT3G41768, AT1G01115, GB1, FANCM, AT1G32000, GGT1, AT5G26840, AT2G20650, AT5G55790, DCI1, AT5G10340, AT2G18520, AT2G08986, AT2G07981, AT5G30495,
AT2G04865, eIF6B, AT3G41979, AT1G18180, AT1G74800, AT5G60980, AT1G56220, AT3G43880, TSO2, WRKY7, AT3G28040, AT3G11160, AT2G26120, AT1G56610, CID4, AT5G37310, AT3G17410, AT1G50570, AT5G26960, P5CS1, TCP10, AT5G26790, AT5G34829, AT1G42960, AT4G05136,
SKU5, MEE38, AT3G20890, AT3G45580, AT2G01023, AT2G06908, AT5G40316, AT5G51150, AT2G01021, AT3G47580, AT1G21960, AT3G42660, SEN1, AT5G38360, AT1G56540, AT5G37160, AT2G13430, AT2G12462, MAK10, AT3G28480, COL3, UPL4, TOM3, CML23, GA20OX4,
AT3G21680, AT1G08230, GolS10, AT5G55800, KCS11, ATS, AT3G43833, AT1G19480, POK2, AT3G43150, AT1G36990, SARK, AT1G49952, MBD02, AT5G28750, PIN4, AT5G06043, AT1G63060, AT3G32130, AT3G24510, AT5G27230, RUS4, RGP4, AT4G17910, SAD1,
AT2G16510, UPM1, AT4G19190, AT1G68580, AT5G48860, AT4G06536, AT2G15042, AT2G22360, AT1G55535, AT2G32040, AT4G19270, AT2G25670, WRKY58, AT5G43410, AT4G19240, AT2G21850, AT5G48200
